Organism: Dictyostelium discoideum
Source: Gene Ontology annotations
Aspect: molecular function
Evidence codes: IBA biological aspect of ancestor; IPI physical interaction; ISS sequence or structural similarity

Genes annotated directly (13):
- abpE-1 (actin binding protein E): enables, IPI with proA PMID:20200225; IPI with proB PMID:20200225
- abpE-2 (actin binding protein E): enables, IPI with proA PMID:20200225; IPI with proB PMID:20200225
- dymA (dynamin like protein): enables, IPI with proA PMID:20200225; IPI with proB PMID:20200225
- forA (actin binding protein): enables, IBA
- forB (actin binding protein): enables, IBA; ISS PMID:15740615
- forD (actin binding protein): enables, IBA; ISS PMID:15740615
- forE (actin binding protein): enables, IBA; ISS PMID:15740615
- forF (actin binding protein): enables, IPI with proA PMID:24331584; IPI with proB PMID:24331584; IPI with proC PMID:24331584; IBA
- forG (actin binding protein): enables, ISS PMID:15740615
- forH (actin binding protein): enables, IPI with proB PMID:15908944; IBA
- forI (hypothetical protein): enables, ISS PMID:15740615
- forJ (hypothetical protein): enables, ISS PMID:15740615
- myoK (class I myosin): enables, IPI with proA PMID:20200225; IPI with proB PMID:20200225

GO term: profilin binding
Binding to profilin, an actin-binding protein that forms a complex with G-actin and prevents it from polymerizing to form F-actin.
Identifier: GO:0005522
Parent terms: is a protein binding
